Organism: Homo sapiens
Source: Probes & Drugs

Targets (10):
- CDK6 (cyclin dependent kinase 6): inhibitor; biochemical pActivity 5.71
- CSNK1D (casein kinase 1 delta): inhibitor; biochemical pActivity 5.91
- CSNK1E (casein kinase 1 epsilon): inhibitor; biochemical pActivity 5.87
- GRK2 (G protein-coupled receptor kinase 2): inhibitor; biochemical pActivity 5.77
- MAPK10 (mitogen-activated protein kinase 10): inhibitor
- MAPK14 (mitogen-activated protein kinase 14): inhibitor; biochemical pActivity 6.16
- PKN3 (protein kinase N3): inhibitor; biochemical pActivity 7.24
- RIPK2 (receptor interacting serine/threonine kinase 2): inhibitor; biochemical pActivity 6.46
- TESK2 (testis associated actin remodelling kinase 2): inhibitor; biochemical pActivity 5.7
- TNIK (TRAF2 and NCK interacting kinase): inhibitor; biochemical pActivity 5.72

Compound: TPKI-106
